protein binding (part 4 of 61)
Homo sapiens, Gene Ontology annotations

Binding to a protein.

Identifier: GO:0005515
Synonyms: protein amino acid binding
Parent terms: is a binding
Child terms with annotated genes: SNARE binding (98); opsonin binding (21); complement binding (25); farnesylated protein binding (1); G-protein alpha-subunit binding (31); fibronectin binding (29); p53 binding (71); opsin binding (5); dystroglycan binding (12); signaling receptor binding (1356); calmodulin binding (123); lamin binding (17); profilin binding (12); beta-catenin binding (105); cytoskeletal protein binding (962); transcription factor binding (592); Wnt-protein binding (31); growth factor binding (128); enzyme binding (2112); protein domain specific binding (603); cytokine binding (142); clathrin binding (47); cyclin binding (32); hemoglobin binding (9); GTP-dependent protein binding (24); beta-2-microglobulin binding (11); kininogen binding (2); heat shock protein binding (133); translation initiation factor binding (33); G-protein beta-subunit binding (24); G-protein gamma-subunit binding (2); haptoglobin binding (2); ubiquitin-like protein binding (112); copper-dependent protein binding (2); GTPase activating protein binding (12); apolipoprotein binding (18); very-low-density lipoprotein particle binding (5); inhibin binding (4); nodal binding (6); co-receptor binding (13); histone binding (172); identical protein binding (2226); X11-like protein binding (1); ATP-dependent protein binding (7); SMC family protein binding (1); laminin binding (25); proteoglycan binding (40); angiostatin binding (4); phosphatidylinositol 3-kinase binding (27); insulin binding (5); insulin receptor substrate binding (13); transmembrane transporter binding (148); S100 protein binding (14); alpha-catenin binding (11); gamma-catenin binding (12); dynein light chain binding (9); dynein heavy chain binding (14); dynein intermediate chain binding (37); TRAIL binding (5); SMAD binding (79)
Aspect: molecular function
Further genes annotated only to more specific terms: 1014
Evidence codes: IDA direct assay; IMP mutant phenotype; IPI physical interaction; ISS sequence or structural similarity; TAS traceable author statement

Genes annotated directly, continued:
- MT1A (metallothionein 1A): enables, IPI with TP53 PMID:16442532; IPI with GPR50 PMID:16778767
- NOL6 (nucleolar protein 6): enables, IPI with SIAH1 PMID:25416956; IPI with JPH3 PMID:32814053; IPI with RRP7A PMID:33199730
- EPS8: enables, IPI with BAIAP2 PMID:15289329; IPI with BAIAP2 PMID:16189514; IPI with CASK PMID:16688213; IPI with BAIAP2 PMID:19564905; 21 more
- H2BC3: enables, IPI with PHF6 PMID:22720776; IPI with RHBDD2 PMID:32296183
- SLAMF1: enables, IPI with SH2D1A PMID:10549287; IPI with SH2D1A PMID:11389028; IPI with SH2D1A PMID:11477068; IPI with SH2D1A PMID:11806999; 10 more
- TBX6: enables, IPI with TOX4 PMID:24722188; IPI with C1orf94 PMID:24722188; IPI with RBPMS PMID:24722188; IPI with UniProtKB:Q96LI6 PMID:24722188; 32 more
- ATG4A: enables, IPI with CDKL3 PMID:25416956; IPI with GABARAPL1 PMID:25416956; IPI with GABARAPL1 PMID:32296183
- ZFYVE16: enables, IPI with TOM1 PMID:14613930; IPI with TOM1 (occurs in early endosome) PMID:14613930; IPI with EEA1 (occurs in early endosome) PMID:14613930; IPI with PPP1CA PMID:15231748; 5 more
- SELL: enables, IPI with PODXL2 PMID:18606703; IPI with SLC30A2 PMID:32296183
- OSBPL10: enables, IPI with OSBPL9 (occurs in Golgi apparatus) PMID:19615732; IPI with OSBPL9 (occurs in Golgi apparatus) PMID:22906437
- PIK3IP1: enables, IPI with UBQLN1 PMID:25416956; IPI with TMEM218 PMID:32296183; IPI with MFSD11 PMID:32296183; IPI with UPK1B PMID:32296183; 3 more
- LDB3: enables, IPI with ACTN2 PMID:10427098; IPI with MYOZ3 PMID:10427098; IPI with MYOZ1 PMID:10427098; IPI with MYOZ2 PMID:10427098; 4 more
- TOR1B: enables, IPI with TOR1A PMID:15147511; IPI with TOR1AIP2 PMID:24275647
- SLC6A15: enables, IPI with FZD7 PMID:32296183; IPI with NRM PMID:32296183; IPI with SLC41A2 PMID:32296183; IPI with TMEM60 PMID:32296183; 1 more
- TRIM69: enables, IPI with MAGEA4 PMID:16189514; IPI with MAGEA4 PMID:21516116; IPI with ATP5MC1 PMID:25416956; IPI with ASNS PMID:25416956; 86 more
- MEAF6: enables, IPI with FXR2 PMID:16189514; IPI with L3MBTL2 PMID:16189514; IPI with FXR2 PMID:19060904; IPI with PLEKHF2 PMID:19060904; 12 more
- ZFAND3 (zinc finger AN1-type containing 3): enables, IPI with FAM25A PMID:32296183; IPI with PEX5 PMID:32296183; IPI with INCA1 PMID:32296183
- SDHAF1: enables, IPI with SDHB (occurs in mitochondrion) PMID:24606901; IPI with HSCB (occurs in intracellular organelle; occurs in mitochondrion) PMID:24606901; IPI with SDHB (occurs in mitochondrion) PMID:26749241; IPI with HSCB (occurs in intracellular organelle; occurs in mitochondrion) PMID:26749241; 4 more
- RIMOC1: enables, IPI with SUOX PMID:32296183; IPI with RAB7A PMID:34432599
- SAT2: enables, IPI with SAT1 PMID:16189514; IPI with SAT1 PMID:31515488; IPI with SAT1 PMID:32296183; IPI with SAT1 PMID:33961781
- PPP1R11: enables, IPI with PPP1CC PMID:24366813; IPI with PPP1CB PMID:26496610; IPI with PPP1CB PMID:27173435; IPI with PPP1CB PMID:27880917; 16 more
- MTMR1: enables, IPI with DLG1 PMID:30126976; IPI with GRID2IP PMID:36115835; IPI with MPDZ PMID:36115835; IPI with DLG4 PMID:36115835; 15 more
- KLRK1: enables, IPI with MICA PMID:10426993; IPI with HCST PMID:10426994; IPI with MICA PMID:11323699; IPI with ULBP3 PMID:11754823; 19 more
- SLC9A3: enables, IPI with MAST2 PMID:16159897; IPI with NHERF4 PMID:19088451; IPI with SNX27 PMID:25851603; IPI with CHP1 PMID:35613257; 25 more
- USP44: enables, IPI with CDC20 PMID:17443180; IPI with CETN2 PMID:19615732; IPI with CETN2 PMID:28514442; IPI with FOXP3 PMID:32644293; 1 more
- NUDT10: enables, IPI with SNAPC5 PMID:25416956; IPI with TCF4 PMID:25416956; IPI with MTUS2 PMID:25416956; IPI with HSF2BP PMID:32296183; 4 more
- Q5BKY6: enables, IPI with KRTAP5-9 PMID:25416956; IPI with KRTAP12-2 PMID:25416956; IPI with KRTAP10-5 PMID:25416956; IPI with KRTAP10-7 PMID:25416956; 5 more
- LYVE1: enables, IPI with KRTAP10-8 PMID:25416956; IPI with CYSRT1 PMID:32296183; IPI with KRT34 PMID:32296183; IPI with NOTCH2NLC PMID:32296183; 18 more
- CCK: enables, IPI with CCKBR PMID:23597562; IPI with UBQLN2 PMID:32296183; IPI with UniProtKB:C1IDX9 PMID:32814053; IPI with CBX4 PMID:32814053; 52 more
- KRTAP12-3: enables, IPI with UniProtKB:A2BDE7 PMID:32296183; IPI with BCL6B PMID:32296183; IPI with CYSRT1 PMID:32296183; IPI with VGLL3 PMID:32296183; 134 more
- CCL4: enables, IPI with CCR5 PMID:23597562; IPI with SLC30A2 PMID:25416956; IPI with SLC30A2 PMID:31515488; IPI with SLC7A1 PMID:32296183; 17 more
- WASF1: enables, IPI with BAIAP2 PMID:11130076; IPI with UniProtKB:B1Q236, CYFIP1, BRK1, ABI2 PMID:24439377; IPI with TRIP10 PMID:25416956; IPI with NCK2 PMID:28514442; 17 more
- TAS2R7: enables, IPI with ATP2B4 PMID:33961781
- GEMIN8: enables, IPI with UniProtKB:Q16637 PMID:17023415; IPI with GEMIN4 PMID:17178713; IPI with UniProtKB:Q16637 PMID:17178713; IPI with GEMIN7 PMID:17178713; 2 more
- IFNA6: enables, IPI with UniProtKB:Q6FHY5 PMID:32296183
- PKD2: enables, IPI with TRPC1 (occurs in cytosol; occurs in plasma membrane) PMID:10097141; IPI with TRPC1 (occurs in cytosol) PMID:10097141; IPI with PKD1 PMID:10097141; IPI with UniProtKB:O35387 PMID:10760273; 33 more
- VGLL3: enables, IPI with FAM168B PMID:32296183; IPI with CYSRT1 PMID:32296183; IPI with TSPAN4 PMID:32296183; IPI with HGS PMID:32296183; 58 more
- WIPI2: enables, IPI with POT1 PMID:21044950; IPI with TECPR1 PMID:21575909; IPI with ARL6IP1 PMID:25416956; IPI with RABAC1 PMID:25416956; 13 more
- SFTPC: enables, IPI with TMEM67 PMID:19815549; IPI with SEC61G PMID:25416956; IPI with CXCL9 PMID:25416956; IPI with SYNE4 PMID:25416956; 39 more
- IDH3G: enables, IPI with IDH3A PMID:14555658; IPI with IDH3A PMID:28098230; IPI with HSPD1 PMID:28514442; IPI with IDH3A PMID:28514442; 2 more
- CEBPE: enables, IPI with DDIT3 PMID:20211142; IPI with ATF3 PMID:23661758; IPI with ATF4 PMID:23661758; IPI with DDIT3 PMID:23661758; 5 more
- NPAS2 (neuronal PAS domain protein 2): enables, IPI with EP300 PMID:14645221; IPI with CREBBP PMID:14645221; IPI with KAT2B PMID:14645221; IPI with NCOA3 PMID:14645221; 16 more
- SPPL3: enables, IPI with UniProtKB:Q87041 PMID:2313285
- PID1: enables, IPI with CRX PMID:25416956; IPI with NME1 PMID:25416956; IPI with GOLGA2 PMID:25416956; IPI with ADAMTSL4 PMID:25416956; 9 more
- DPEP2NB: enables, IPI with FRS3 PMID:32296183; IPI with COL8A1 PMID:32296183; IPI with NBL1 PMID:32296183; IPI with KANK2 PMID:32296183; 4 more
- RBSN: enables, IPI with EHD1 PMID:15020713; IPI with EHD1 (occurs in cytoplasmic vesicle) PMID:15020713; IPI with EHD3 PMID:15020713; IPI with RAB4A PMID:16034420; 16 more
- EAF1: enables, IPI with PSME3 PMID:21516116; IPI with HOMER3 PMID:21516116; IPI with ELL2 PMID:21729782; IPI with MED26 PMID:21729782; 60 more
- HEXA: enables, IPI with HEXB PMID:16698036; IPI with HEXB PMID:28514442; IPI with HEXB PMID:33961781
- PAK1IP1: enables, IPI with RCC2 PMID:25074804; IPI with UniProtKB:Q6FHY5 PMID:26871637; IPI with UniProtKB:Q6FHY5 PMID:32296183; IPI with PLEKHF2 PMID:32296183
- RAB15: enables, IPI with REP15 PMID:16195351
- CLK1: enables, IPI with PDE9A PMID:25416956; IPI with KRTAP10-7 PMID:25416956; IPI with SRRM4 PMID:32296183; IPI with SH2B2 PMID:32296183; 12 more
- TXNL4B: enables, IPI with BHLHE40 PMID:25416956; IPI with TCF4 PMID:25416956; IPI with REL PMID:25416956; IPI with PNMA5 PMID:25416956; 12 more
- MRGPRD: enables, IPI with RAMP1 (occurs in plasma membrane) PMID:39083597
- KIF18B: enables, IPI with MAPRE1 PMID:21820309
- DPAGT1: enables, IPI with HTT PMID:32814053
- TAB1: enables, IPI with TRAF6 PMID:10094049; IPI with MAP3K7 PMID:11460167; IPI with XIAP PMID:11865055; IPI with NAIP PMID:11865055; 28 more
- TRIM33: enables, IPI with SMAD4 (occurs in nucleus) PMID:19135894; IPI with SMAD2 PMID:19135894; IPI with SMAD4 (occurs in nucleus) PMID:20603019; IPI with SMAD2 PMID:20603019; 6 more
- ABTB1: enables, IPI with CUL3 PMID:21145461; IPI with EEF1A2 PMID:25416956; IPI with CUL3 PMID:25416956; IPI with EEF1D PMID:28514442; 13 more
- GRAMD1C: enables, IPI with CD151 PMID:25416956; IPI with CD151 PMID:25910212; IPI with CD151 PMID:29892012; IPI with CD72 PMID:32296183; 1 more
- CAD: enables, IPI with YWHAZ PMID:15161933; IPI with YWHAZ PMID:35271311; IPI with CNTROB PMID:35709258
- SLC2A13 (solute carrier family 2 member 13): enables, IPI with CYP4F2 PMID:32296183; IPI with PLP2 PMID:32296183; IPI with RIC8A PMID:32296183; IPI with OPTN PMID:32814053
- CARD17P: enables, IPI with CARD18 PMID:15383541; IPI with CASP1 PMID:27043298
- FAAH (fatty acid amide hydrolase): enables, IPI with NOTCH2NLA PMID:25416956
- TUBB6: enables, IPI with LRRK2 PMID:24275654; IPI with LRRK2 PMID:31046837; IPI with KIF1B PMID:32814053; IPI with WFS1 PMID:32814053; 2 more
- LCE3C: enables, IPI with SPRY2 PMID:25416956; IPI with EFEMP2 PMID:25416956; IPI with KRTAP5-9 PMID:25416956; IPI with KRTAP10-5 PMID:25416956; 56 more
- HSPB8: enables, IPI with HSPB1 PMID:14594798; IPI with HSPB2 PMID:14594798; IPI with HSPB7 PMID:14594798; IPI with BAG3 PMID:16189514; 29 more
- TBPL1: enables, IPI with GTF2A1 PMID:24835508; IPI with TNNT1 PMID:25416956; IPI with GTF2A1 PMID:28514442; IPI with GTF2A1 PMID:32296183; 29 more
- CCDC125: enables, IPI with EIF3D PMID:32296183; IPI with PRPF3 PMID:32296183; IPI with STX11 PMID:32296183; IPI with NEBL PMID:32296183; 60 more
- ST6GALNAC3: enables, IPI with C3orf52 PMID:32296183
- GPR152: enables, IPI with MGLL PMID:32296183; IPI with TSNARE1 PMID:32296183; IPI with TMEM120B PMID:32296183; IPI with TMEM218 PMID:32296183; 186 more
- FOXL2: enables, IPI with UniProtKB:Q9JIK3 PMID:16153597; IPI with UniProtKB:Q9JJY4 PMID:16153597
- VCPKMT: enables, IPI with VCP PMID:22948820; IPI with ALKBH6 PMID:22948820; IPI with ASPSCR1 PMID:23349634; IPI with UBXN6 PMID:23349634; 1 more
- TARBP2: enables, IPI with DICER1 PMID:15973356; IPI with DICER1 (occurs in nucleus) PMID:16142218; IPI with PRKRA PMID:16424907; IPI with AGO2 PMID:16424907; 41 more
- TRIM16: enables, IPI with CASP1 PMID:16575408; IPI with VIM (occurs in cytoplasm) PMID:20729920; IPI with E2F1 (occurs in nucleus) PMID:20729920; IPI with TINF2 PMID:21044950; 4 more
- DMBT1: enables, IPI with SFTPA1 PMID:10101009; IPI with PARD6B PMID:14676191; IPI with MBL2 PMID:22811680
- ZNF491: enables, IPI with CLK2 PMID:32296183; IPI with KRTAP12-3 PMID:32296183; IPI with KRTAP10-7 PMID:32296183; IPI with KRTAP10-8 PMID:32296183; 4 more
- GPAM: enables, IPI with CIDEB PMID:32296183
- GPRASP3: enables, IPI with POLR1C PMID:32296183; IPI with PHF1 PMID:32296183; IPI with PRKAB2 PMID:32296183; IPI with USP2 PMID:32296183; 52 more
- CD69 (CD69 molecule): enables, IPI with S1PR1 PMID:16525420; IPI with TMEM190 PMID:25416956; IPI with UPK1B PMID:32296183; IPI with CLDN1 PMID:32296183; 11 more
- DPP3: enables, IPI with KEAP1 PMID:19615732; IPI with KEAP1 PMID:21516116; IPI with KEAP1 PMID:25416956; IPI with KEAP1 PMID:32296183; 2 more
- TMEM147: enables, IPI with ABHD16A PMID:14667819; IPI with NCLN PMID:20538592; IPI with CHRM1 PMID:21056967; IPI with CHRM3 PMID:21056967; 61 more
- GOLGA7B: enables, IPI with ZDHHC5 (occurs in plasma membrane) PMID:31402609; IPI with HGS PMID:32296183; IPI with ZNF564 PMID:32296183; IPI with ZDHHC15 PMID:32296183; 1 more
- PLEK: enables, IPI with CAVIN2 PMID:19722192; IPI with WDR75 PMID:28514442; IPI with WDR75 PMID:33961781; IPI with INPP5A PMID:8999861
- DENND6A: enables, IPI with RPS6KC1 PMID:25852190; IPI with RPS6KC1 PMID:33961781
- CCDC141: enables, IPI with DISC1 PMID:12812986; IPI with HOMER3 PMID:32296183; IPI with KIF1B PMID:32814053; IPI with WFS1 PMID:32814053; 7 more
- C2orf15: enables, IPI with DYNLT3 PMID:32296183; IPI with EZR PMID:32814053; IPI with UQCRC1 PMID:32814053; IPI with AGER PMID:32814053; 1 more
- BRINP1: enables, IPI with SMPDL3A PMID:12442002; IPI with ZNF326 (occurs in nucleus) PMID:22446626
- ST7: enables, IPI with DCAF4 PMID:30945288
- AKAP9: enables, IPI with CLIC1 PMID:12163479; IPI with CLIC5 PMID:12163479; IPI with CLIC4 PMID:12163479; IPI with KIZ PMID:16980960; 38 more
- REXO4: enables, IPI with HSF2BP PMID:32296183; IPI with NOS3 PMID:32814053; IPI with HTT PMID:32814053; IPI with DNM2 PMID:32814053
- MPL: enables, IPI with JAK2 (occurs in intracellular anatomical structure; occurs in plasma membrane) PMID:24931576; IPI with THPO PMID:37633268
- CAMK2D: enables, IPI with CAMK2B PMID:20668654; IPI with CAMK2G PMID:20668654; IPI with CAMK2A PMID:20668654; IPI with SPTBN4 PMID:20877009; 41 more
- INMT: enables, IPI with KLHL12 PMID:25416956; IPI with KLHL12 PMID:32296183
- TRIM45: enables, IPI with GABARAPL2 PMID:32296183; IPI with UniProtKB:Q6FHY5 PMID:32296183; IPI with TAX1BP1 PMID:32296183; IPI with ZMYND19 PMID:32296183; 5 more
- SLC5A2: enables, IPI with GAPDHS PMID:28514442; IPI with GAPDHS PMID:33961781; IPI with PDZK1IP1 PMID:34880493; IPI with PDZK1IP1 PMID:38057552
- ADIPOR2: enables, IPI with TMBIM6 PMID:32296183
- RRAGA: enables, IPI with RRAGC PMID:11073942; IPI with RRAGD PMID:11073942; IPI with NOL8 PMID:14660641; IPI with RRAGC PMID:16189514; 28 more
- COX7A1: enables, IPI with KLF11 PMID:32814053; IPI with DNAJB6 PMID:32814053; IPI with NDUFS1 PMID:32814053; IPI with NUP58 PMID:32814053
- KNTC1: enables, IPI with ZW10 PMID:11146660; IPI with ZWILCH PMID:12686595; IPI with SPDL1 PMID:19468067; IPI with ZWILCH PMID:20462495
- KDM6B: enables, IPI with ESR1 PMID:21841772
- DSCAM: enables, IPI with NTN1 PMID:19196994; IPI with PIH1D2 PMID:32296183; IPI with PTPRT PMID:32822567; IPI with PTPRM PMID:32822567; 3 more
- AFMID: enables, IPI with MEI4 PMID:32296183; IPI with DDIT4L PMID:32296183; IPI with MED18 PMID:32296183
- TRIM5: enables, IPI with BTBD2 PMID:12878161; IPI with BTBD1 PMID:12878161; IPI with UniProtKB:Q2Y080 PMID:15919943; IPI with SQSTM1 PMID:20357094; 28 more
- TMEM225B: enables, IPI with YIF1A PMID:32296183; IPI with GRID2IP PMID:36115835; IPI with MPDZ PMID:36115835; IPI with DLG4 PMID:36115835; 18 more
- ABCD4: enables, IPI with LMBRD1 PMID:25535791; IPI with MMACHC PMID:25535791; IPI with LMBRD1 (occurs in lysosomal membrane; occurs in lysosome) PMID:27456980; IPI with FAM234B PMID:28514442; 3 more
- CD4: enables, IPI with CCR5 PMID:10816381; IPI with UniProtKB:P03375 PMID:10922058; IPI with SPG21 PMID:11113139; IPI with UniProtKB:P03407 PMID:11264384; 17 more
- KLHL9: enables, IPI with CUL3 PMID:17543862; IPI with AURKB PMID:17543862; IPI with CUL3 PMID:20554658; IPI with CUL3 PMID:21145461; 4 more
- ORAI3: enables, IPI with ORAI1 PMID:17442569; IPI with ORAI1 PMID:19887627; IPI with CRACR2A PMID:20418871; IPI with ORAI1 PMID:24954132; 3 more
- SMU1: enables, IPI with MRFAP1L1 PMID:21516116; IPI with IK PMID:22365833; IPI with MRFAP1L1 PMID:25416956; IPI with IK PMID:28514442; 12 more
- RAP1A: enables, IPI with RAPGEF2 PMID:10608844; IPI with PLCE1 PMID:11022048; IPI with RAPGEF2 PMID:11359771; IPI with UniProtKB:Q5EBH1 PMID:12845325; 6 more
- PRSS21 (serine protease 21): enables, IPI with SERPINB5 PMID:20211623
- SASS6: enables, IPI with FBXW5 PMID:21725316; IPI with STIL PMID:22020124; IPI with CEP135 PMID:23511974; IPI with TUBG1, NUP62 PMID:24107630; 10 more
- RTKN: enables, IPI with TAX1BP3 PMID:10940294; IPI with RHOA PMID:12879077; IPI with SEPTIN9 PMID:16007136; IPI with RHOA PMID:18256687; 31 more
- NOL11 (nucleolar protein 11): enables, IPI with FBL PMID:22916032; IPI with UTP4 PMID:22916032; IPI with UTP4 PMID:28514442; IPI with FBL PMID:33961781; 3 more
- MCM3: enables, IPI with MCM5 (occurs in nucleus) PMID:12364596; IPI with ORC2 (occurs in nucleus) PMID:12364596; IPI with MCM5 (occurs in nucleus) PMID:15232106; IPI with MCM2 PMID:15232106; 23 more
- MAPK11: enables, IPI with TP53 PMID:17254968; IPI with ZNHIT1 PMID:17380123; IPI with MAPKAPK3 PMID:21988832; IPI with MAPKAPK3 PMID:23602568; 20 more
- KXD1: enables, IPI with TPM3 PMID:16189514; IPI with TPM1 PMID:16189514; IPI with KRT81 PMID:16189514; IPI with IFT20 PMID:16189514; 62 more
- RBIS: enables, IPI with ESRRG PMID:32296183
- CRTC2: enables, IPI with YWHAB PMID:15454081; IPI with NONO PMID:18077367; IPI with UniProtKB:P03206 (occurs in nucleus) PMID:19164291; IPI with ATF6 PMID:19543265; 10 more
- FERMT3: enables, IPI with ANKRD29 PMID:32296183; IPI with PRPF18 PMID:32296183
- HS6ST1: enables, IPI with KRTAP10-8 PMID:32296183; IPI with KRT31 PMID:32296183
- TREM2: enables, IPI with TYROBP PMID:11602640; IPI with TYROBP PMID:28490631; IPI with PSEN1 (occurs in Golgi apparatus) PMID:29611543; IPI with APOE PMID:30341064; 1 more
- SLC39A14: enables, IPI with LZTS2 PMID:32296183; IPI with SEPTIN3 PMID:32296183
- PRRC1: enables, IPI with PIN1 PMID:25416956; IPI with SEC23B PMID:25416956; IPI with HTT PMID:25959826; IPI with HTT PMID:32814053; 1 more
- TNP2: enables, IPI with MDFI PMID:31515488; IPI with KRTAP12-3 PMID:32296183; IPI with KRTAP10-8 PMID:32296183; IPI with KRTAP10-9 PMID:32296183; 4 more
- TAF4: enables, IPI with TAF12 PMID:12237304; IPI with ATF7 PMID:15735663; IPI with CREB3 PMID:17483474; IPI with CREBZF PMID:17483474; 7 more
- CDCA7L: enables, IPI with ZDHHC17 PMID:24705354; IPI with PSIP1 PMID:25082813; IPI with TADA2A PMID:25416956; IPI with ZNF821 PMID:25416956; 76 more
- CD93: enables, IPI with GIPC1 PMID:15459234; IPI with MSN PMID:15819698; IPI with IFNGR1 PMID:35922511
- CREBBP: enables, IPI with UniProtKB:P03259 PMID:10049825; IPI with UniProtKB:P03259 PMID:10196247; IPI with TP53 PMID:10196247; IPI with UniProtKB:P03255 PMID:10347196; 100 more
- CENPN: enables, IPI with DNAAF19 PMID:32296183; IPI with TSSK3 PMID:32296183; IPI with ALKBH7 PMID:32296183; IPI with OSGIN1 PMID:32296183
- SLC38A2: enables, IPI with RNF5 PMID:25759021; IPI with TMEM237 PMID:32296183; IPI with DCDC2 PMID:32296183
- DDRGK1: enables, IPI with UFL1 PMID:20018847; IPI with UFC1 PMID:20018847; IPI with CDK5RAP3 PMID:20228063; IPI with NFKBIA PMID:23675531; 9 more
- FBXO9: enables, IPI with SKP1 PMID:22632967; IPI with TTI1 PMID:23263282; IPI with TELO2 PMID:23263282; IPI with SKP1 PMID:27705803; 4 more
- SPEF1: enables, IPI with KRT40 PMID:25416956; IPI with CDH1 PMID:31473225; IPI with TJP1 PMID:31473225; IPI with CGN PMID:31473225; 3 more
- SYNJ1: enables, IPI with ITSN1 PMID:18539136; IPI with ITSN1 PMID:35914814
- GIGYF2: enables, IPI with YWHAZ PMID:15161933; IPI with GRB10 PMID:20670374; IPI with SEC31A PMID:20696395; IPI with PABPC1 PMID:20696395; 15 more
- SNX9: enables, IPI with UniProtKB:O88839 PMID:10531379; IPI with ADAM9 PMID:10531379; IPI with ADAM15 PMID:10531379; IPI with UniProtKB:Q61072 PMID:10531379; 34 more
- ARHGEF4: enables, IPI with APC PMID:10947987; IPI with APC PMID:17145773; IPI with DNAJA3 PMID:17588722; IPI with HSF2BP PMID:32296183
- WDR54: enables, IPI with NUDT22 PMID:32296183; IPI with MEMO1 PMID:33961781; IPI with MEMO1 PMID:40205054
- ZNF577: enables, IPI with IPO7 PMID:31403225
- FBXL21P (F-box and leucine rich repeat protein 21, pseudogene): enables, IPI with UBB PMID:28514442; IPI with UBB PMID:33961781
- MATN3: enables, IPI with COMP PMID:15075323; IPI with PDIA4 PMID:16287128; IPI with PDIA4 PMID:23956175; IPI with TCF4 PMID:25416956; 4 more
- KIF1B: enables, IPI with DLG4 PMID:12097473; IPI with DLG1 PMID:12097473; IPI with UniProtKB:Q63622 PMID:12097473; IPI with MAGI1 PMID:12097473; 275 more
- EPM2AIP1: enables, IPI with ZBTB14 PMID:25416956; IPI with ACTN1 PMID:25416956; IPI with SERPINF1 PMID:25416956; IPI with MEOX2 PMID:25416956; 50 more
- CHMP2A: enables, IPI with VPS4B PMID:14505570; IPI with CHMP4A PMID:14505570; IPI with VPS4A PMID:14505570; IPI with CHMP4A PMID:14519844; 25 more
- E2F5: enables, IPI with RB1 PMID:12502741; IPI with RB1 PMID:16360038; IPI with TFDP1 PMID:16360038; IPI with TFDP3 PMID:17062573; 2 more
- DAP3: enables, IPI with NOA1 PMID:19103604; IPI with DELE1 PMID:20563667; IPI with MRPS35 (occurs in nucleus) PMID:30021884; IPI with MRPS35 (occurs in nucleus) PMID:33961781; 1 more
- MLKL: enables, IPI with RIPK3 PMID:22265413; IPI with RIPK3 PMID:22265414; IPI with RIPK3 PMID:29883609; IPI with PSMB1 PMID:32296183; 1 more
- ZNF648: enables, IPI with FSD2 PMID:32296183; IPI with GOLGA6L9 PMID:32296183; IPI with CYSRT1 PMID:32296183; IPI with HSF2BP PMID:32296183; 55 more
- WDR11: enables, IPI with EMX1 PMID:20887964; IPI with UniProtKB:Q8K0F1 PMID:29084197; IPI with GLI3, EMX1 PMID:29263200; IPI with GLI3 PMID:29263200; 2 more
- ZNF273: enables, IPI with KRTAP10-5 PMID:25416956
- FMNL1: enables, IPI with SRGAP2 PMID:21148482; IPI with HMG20A PMID:25416956; IPI with UniProtKB:D0ZIB5 PMID:34237247
- SMC3: enables, IPI with NUMA1 (part of mitotic spindle assembly) PMID:11590136; IPI with UniProtKB:P32908 PMID:11983169; IPI with KIAA1328 PMID:15656913; IPI with STAG2 (occurs in nucleus; occurs in cohesin complex) PMID:15737063; 63 more
- COQ7: enables, IPI with COQ9 PMID:25339443; IPI with COQ9 PMID:27499296; IPI with COQ5 PMID:27499296; IPI with COQ3 PMID:27499296; 3 more
- GEMIN2: enables, IPI with UniProtKB:Q16637 PMID:10500148; IPI with UniProtKB:Q16637 PMID:11714716; IPI with GEMIN5 PMID:11714716; IPI with UniProtKB:Q16637 PMID:17178713; 31 more
- TRIM2 (tripartite motif containing 2): enables, IPI with UniProtKB:O88498 PMID:21478148; IPI with LRRC8E PMID:21516116; IPI with UBAC1 PMID:21516116; IPI with CIB3 PMID:25416956; 13 more
- YLPM1 (YLP motif containing 1): enables, IPI with CACNA1A PMID:21078624; IPI with PPP1CA PMID:22321011; IPI with PPP1CA PMID:28330616; IPI with PPP1CA PMID:33961781
- MUC15: enables, IPI with CD3E PMID:32296183; IPI with CNR2 PMID:32296183; IPI with LAMP2 PMID:32814053; IPI with SH3GLB1 PMID:32814053
- CD300LD: enables, IPI with TFF1 PMID:21982860; IPI with CD300LB PMID:22291008; IPI with CD300LB PMID:29051512
- DONSON: enables, IPI with PCNA, MCM7, MCM2, TICRR PMID:28191891; IPI with MCM2 PMID:32769987; IPI with GINS1 PMID:32769987
- NINJ2: enables, IPI with BCL2L13 PMID:25416956; IPI with CLEC7A PMID:25416956; IPI with MGST3 PMID:32296183; IPI with EREG PMID:32296183; 68 more
- ANKRD13D: enables, IPI with ENTREP1 PMID:28514442; IPI with UniProtKB:Q8IV28 PMID:32296183; IPI with KLF11 PMID:32814053; IPI with HTRA2 PMID:32814053; 14 more
- TARS1: enables, IPI with TARS3 PMID:25416956; IPI with C7orf25 PMID:25416956; IPI with TARS3 PMID:32296183; IPI with SULT1B1 PMID:32814053; 1 more
- RNF139: enables, IPI with VHL PMID:12032852; IPI with SEC24B PMID:19706601; IPI with SCAP PMID:19706601; IPI with SREBF2 PMID:19706601; 5 more
- SRA1: enables, IPI with HDAC2 PMID:20398657
- RPS3: enables, IPI with YWHAZ PMID:15161933; IPI with NFKB1 PMID:18045535; IPI with NFKBIA PMID:18045535; IPI with RELA PMID:18045535; 34 more
- FLAD1: enables, IPI with SDCBP PMID:25416956; IPI with TCF4 PMID:25416956; IPI with REL PMID:25416956; IPI with SDCBP PMID:31515488; 12 more
- UGGT2: enables, IPI with METTL23 PMID:23349634; IPI with APPBP2 PMID:25416956; IPI with HSPA5 PMID:33961781; IPI with UniProtKB:P0DTC6 PMID:36217029
- CD48: enables, IPI with CD2 PMID:12356317; IPI with CD244 PMID:15153464; IPI with CD244 PMID:16002700; IPI with CD244 PMID:18296487; 1 more
- PTPN22: enables, IPI with CBL PMID:10068674; IPI with GRB2 PMID:11882361; IPI with LCK PMID:16461343; IPI with CD247 PMID:16461343; 11 more
- ATXN2L: enables, IPI with EPOR PMID:11784712; IPI with G3BP1 PMID:19615732; IPI with G3BP1 PMID:23209657; IPI with G3BP1 PMID:24981860; 2 more
- RNF207: enables, IPI with HSPA8 PMID:25281747; IPI with KCNH2 PMID:25281747
- ADCYAP1R1: enables, IPI with ADCYAP1 PMID:17470806; IPI with ZDHHC15 PMID:32296183; IPI with APP PMID:32814053
- AGMO: enables, IPI with AQP6 PMID:32296183
- NAP1L1: enables, IPI with EP300 PMID:11940655; IPI with CREBBP PMID:11940655; IPI with DLST (occurs in mitochondrion) PMID:16169070; IPI with UniProtKB:P04608 PMID:18226242; 13 more
- SALL1: enables, IPI with CCNQ PMID:18297069; IPI with PPP1R13B PMID:32296183
- RASSF2: enables, IPI with KRAS PMID:12732644; IPI with STK4 PMID:19525978; IPI with STK3 PMID:19525978; IPI with STK4 PMID:20562859; 30 more
- FMO3: enables, IPI with CREB3 PMID:25910212; IPI with CREB3 PMID:31515488; IPI with CLEC10A PMID:32296183; IPI with SGSM3 PMID:32296183; 1 more
- KCTD14: enables, IPI with STK16 PMID:25416956; IPI with TCF4 PMID:25416956; IPI with ACSF3 PMID:28514442; IPI with STK16 PMID:29892012; 2 more
- SLC30A5: enables, IPI with SLC30A6 PMID:15994300; IPI with SLC30A6 PMID:19759014; IPI with SLC30A6 PMID:25657003; IPI with SLC30A6 PMID:35271311; 1 more
- GNPNAT1: enables, IPI with FABP1 PMID:28514442; IPI with PSMB8 PMID:32296183; IPI with FABP1 PMID:33961781
- POLQ: enables, IPI with RAD51 PMID:25642963; IPI with RBM25 (occurs in nucleus) PMID:30021884; IPI with RBM25 (occurs in nucleus) PMID:35271311; IPI with RHNO1 PMID:37440612
- ATMIN: enables, IPI with ATM PMID:17525732
- H2AC4: enables, IPI with H2BC11 PMID:20498094; IPI with UniProtKB:P62805 (occurs in nucleus) PMID:20498094; IPI with H3-4 (occurs in nucleus) PMID:20498094; IPI with H2BC11 PMID:21743476; 13 more
- NDUFB7 (NADH:ubiquinone oxidoreductase subunit B7): enables, IPI with MEIS2 PMID:32296183; IPI with GYS1 PMID:32296183; IPI with CCNC PMID:32296183; IPI with LMO2 PMID:32296183; 36 more
- CLDN7: enables, IPI with EPCAM PMID:16054130; IPI with SYNE4 PMID:25416956; IPI with SERTM1 PMID:32296183; IPI with UniProtKB:A5PKU2 PMID:32296183; 88 more
- AMBRA1: enables, IPI with BECN1 PMID:20562859; IPI with DYNLL1 PMID:20921139; IPI with DYNLL2 PMID:20921139; IPI with BCL2 PMID:21358617; 14 more
- PRPH2: enables, IPI with PRPF40A PMID:32814053; IPI with CCK PMID:32814053; IPI with LAMP2 PMID:32814053; IPI with SH3GLB1 PMID:32814053
- FCER2: enables, IPI with UniProtKB:P01854 PMID:16172256; IPI with CR2 PMID:16172256; IPI with ATF7 PMID:25416956; IPI with CDH2 PMID:35922511; 1 more
- SEC61A1: enables, IPI with CANX PMID:22314232; IPI with HSPA5 PMID:22796945; IPI with CANX PMID:29568061; IPI with SEC61G, SEC61B, NOMO3, NOMO1 PMID:32820719; 3 more
- WIF1: enables, IPI with MYOC PMID:19188438; IPI with UniProtKB:P27467 PMID:21743455; IPI with WNT7A PMID:22986341; IPI with UniProtKB:P22725 PMID:22986341; 6 more
- MBNL3: enables, IPI with DAB1 PMID:25416956; IPI with PRR20D PMID:32296183
- UCMA: enables, IPI with ADAMTS5 PMID:29720262
- THEMIS2: enables, IPI with NOTCH2NLA PMID:25416956; IPI with NOTCH2NLA PMID:31515488
- MIMS2: enables, IPI with SMIM1 PMID:32296183; IPI with TIMM23 PMID:32296183; IPI with BET1 PMID:32296183; IPI with STX7 PMID:32296183; 55 more
- INPP5E: enables, IPI with YWHAH PMID:28514442; IPI with YWHAH PMID:33961781; IPI with YWHAH PMID:35271311; IPI with YWHAH PMID:36931259
- SPRY2: enables, IPI with CBL PMID:12815057; IPI with CBL PMID:15962011; IPI with SH3KBP1 PMID:15962011; IPI with KRTAP4-12 PMID:16189514; 73 more
- MED25: enables, IPI with MED6 PMID:17641689; IPI with RARA PMID:17641689; IPI with UniProtKB:P11416 PMID:17641689; IPI with RXRA PMID:17641689; 41 more
- TESK2: enables, IPI with HSP90AB1 PMID:22939624; IPI with HSP90AB1 PMID:32707033; IPI with YWHAE PMID:32707033; IPI with YWHAE PMID:35271311; 1 more
- CCNA2: enables, IPI with CDK2 PMID:12244298; IPI with CDK2 PMID:12941338; IPI with CDK2 PMID:15189033; IPI with CDK2 PMID:15239650; 38 more
- AKR1B15: enables, IPI with TRAF2 PMID:32296183; IPI with AKR1B10 PMID:33961781
- ZNF726 (zinc finger protein 726): enables, IPI with PFDN2 PMID:32296183
- WDCP: enables, IPI with HSP90AA1 PMID:32814053; IPI with BDNF PMID:32814053
- EAPP: enables, IPI with AAR2 PMID:16189514; IPI with AAR2 PMID:28514442; IPI with TNFAIP8 PMID:32296183; IPI with BYSL PMID:32296183; 1 more
- SPART: enables, IPI with IST1 PMID:20719964; IPI with EPN2 PMID:32296183; IPI with PRKAR1A PMID:32296183; IPI with USP5 PMID:32296183; 12 more
- VRK3: enables, IPI with MAX PMID:25609649; IPI with USP54 PMID:33961781; IPI with USP54 PMID:34819669
- APAF1: enables, IPI with CASP9 (occurs in apoptosome; occurs in caspase complex) PMID:10206961; IPI with CYCS (occurs in apoptosome) PMID:10206961; IPI with CASP9 (occurs in apoptosome; occurs in caspase complex) PMID:10376594; IPI with AVEN PMID:10949025; 12 more
- NELFB (negative elongation factor complex member B): enables, IPI with BRCA1 (occurs in chromatin) PMID:11739404; IPI with NELFE PMID:12612062; IPI with NELFE PMID:14667819; IPI with FYN PMID:17474147; 16 more
- UBQLN3: enables, IPI with KLF11 PMID:32814053; IPI with HEXB PMID:32814053; IPI with NOS3 PMID:32814053; IPI with ASPA PMID:32814053; 2 more
- SMAP2: enables, IPI with DAB1 PMID:25416956; IPI with DAZAP2 PMID:25416956; IPI with C1orf94 PMID:25416956; IPI with FAM168A PMID:25416956; 9 more
- PRR23B: enables, IPI with ZNF185 PMID:32296183; IPI with ARID4B PMID:32296183; IPI with IGFN1 PMID:32296183; IPI with FAM90A1 PMID:32296183; 2 more
- CAV3: enables, IPI with DAG1 PMID:10988290; IPI with CAVIN1 PMID:19726876; IPI with CAVIN2, CAVIN1 PMID:24567387; IPI with CAVIN4 PMID:24567387; 7 more
- TEX13A: enables, IPI with TBC1D10A PMID:25416956; IPI with TXN PMID:32296183; IPI with ATP5PO PMID:32296183; IPI with TTC23 PMID:32296183; 2 more
- KIR3DL2: enables, IPI with HLA-F PMID:24018270; IPI with HLA-F PMID:27455421
- NUP107: enables, IPI with NUP133 PMID:11564755; IPI with SEC13 PMID:15146057; IPI with NUP160 PMID:15146057; IPI with NUP43 PMID:15146057; 12 more
- RPRD1B: enables, IPI with POLR2A PMID:22264791; IPI with POLR2A PMID:24981860; IPI with RPAP2 PMID:24981860; IPI with RPRD1A PMID:24981860; 28 more
- PYGM: enables, IPI with PRKAB2 PMID:24722188; IPI with PRKAB2 PMID:25416956; IPI with NTAQ1 PMID:25416956; IPI with NTAQ1 PMID:31515488; 5 more
- MVB12B: enables, IPI with MVB12A PMID:20654576; IPI with LNX1 PMID:25416956; IPI with METTL15 PMID:28514442; IPI with METTL15 PMID:33961781
- TAF1: enables, IPI with UBTF (occurs in nucleus) PMID:12498690; IPI with ABHD14B PMID:14672934; IPI with TBP (occurs in transcription factor TFIID complex) PMID:17884155; IPI with TBP (occurs in transcription factor TFIID complex) PMID:18391197; 16 more
- CACNG7: enables, IPI with SPACA1 PMID:32296183
- CDK20: enables, IPI with MAK PMID:21986944; IPI with TRIM2 PMID:26871637
- KCNK12: enables, IPI with KCNK13 PMID:25148687
- ARL15: enables, IPI with PDE6D PMID:16169070; IPI with UNC119 PMID:16169070; IPI with PDE6D PMID:32296183; IPI with UNC119 PMID:32296183; 1 more
- SLC25A3 (solute carrier family 25 member 3): enables, IPI with RHBDD2 PMID:32296183; IPI with HTT PMID:32814053
- CYB561A3: enables, IPI with RNF5 PMID:25416956; IPI with CLDN5 PMID:32296183; IPI with FFAR2 PMID:32296183; IPI with GPR37L1 PMID:32296183; 18 more
- LRRC7: enables, IPI with CNKSR2 PMID:12390249; IPI with UniProtKB:Q9Z1T4 PMID:12390249; IPI with PKP4 PMID:24550280; IPI with CTNND2 PMID:24550280; 13 more
- DRC1: enables, IPI with DRC4 PMID:34169321; IPI with DRC5 PMID:34169321; IPI with DRC2 PMID:34169321; IPI with DRC3 PMID:34169321
- VMA22: enables, IPI with ALOX15B PMID:32296183; IPI with RARS1 PMID:32296183; IPI with NTAQ1 PMID:32296183; IPI with ABI2 PMID:32296183; 2 more
